# Baroreflex failure

Organism: Homo sapiens
Source: Enrichr library Rare Diseases AutoRIF Gene Lists
Set type: genes associated with a disease
Resource: https://amp.pharm.mssm.edu/geneshot/

Genes (110):
- ACE (angiotensin I converting enzyme)
- ACE2 (angiotensin converting enzyme 2)
- ADRA2A (adrenoceptor alpha 2A)
- ADRB1 (adrenoceptor beta 1)
- ADRB2 (adrenoceptor beta 2)
- AGTR2 (angiotensin II receptor type 2)
- AKT1 (AKT serine/threonine kinase 1)
- AMBP (alpha-1-microglobulin/bikunin precursor)
- ANG (angiogenin)
- APCS (amyloid P component, serum)
- ARC (activity regulated cytoskeleton associated protein)
- ASIC2 (acid sensing ion channel subunit 2)
- ASL (argininosuccinate lyase)
- AVP (arginine vasopressin)
- BAD (BCL2 associated agonist of cell death)
- BAX (BCL2 associated X, apoptosis regulator)
- BDNF (brain derived neurotrophic factor)
- C2 (complement C2)
- C3 (complement C3)
- C5 (complement C5)
- C6 (complement C6)
- C7 (complement C7)
- CA2 (carbonic anhydrase 2)
- CAD (carbamoyl-phosphate synthetase 2, aspartate transcarbamylase, and dihydroorotase)
- CASP3 (caspase 3)
- CBL (Cbl proto-oncogene)
- CBLIF (cobalamin binding intrinsic factor)
- CBS (cystathionine beta-synthase)
- CGA (glycoprotein hormones, alpha polypeptide)
- CHGA (chromogranin A)
- CRP (C-reactive protein)
- CTRL (chymotrypsin like)
- DAP (death associated protein)
- DBH (dopamine beta-hydroxylase)
- DBP (D-box binding PAR bZIP transcription factor)
- DMD (dystrophin)
- EGFR (epidermal growth factor receptor)
- ELP1 (elongator acetyltransferase complex subunit 1)
- FAP (fibroblast activation protein alpha)
- FAS (Fas cell surface death receptor)
- FER (FER tyrosine kinase)
- FOS (Fos proto-oncogene, AP-1 transcription factor subunit)
- GABRA1 (gamma-aminobutyric acid type A receptor subunit alpha1)
- GABRB1 (gamma-aminobutyric acid type A receptor subunit beta1)
- GAL (galanin and GMAP prepropeptide)
- GDA (guanine deaminase)
- GH2 (growth hormone 2)
- GIP (gastric inhibitory polypeptide)
- HBA1 (hemoglobin subunit alpha 1)
- HBD (hemoglobin subunit delta)
- HEBP1 (heme binding protein 1)
- HP (haptoglobin)
- IDE (insulin degrading enzyme)
- IKBKB (inhibitor of nuclear factor kappa B kinase subunit beta)
- KY (kyphoscoliosis peptidase)
- LRRK2 (leucine rich repeat kinase 2)
- LTF (lactotransferrin)
- LUM (lumican)
- MAL (mal, T cell differentiation protein (MAL blood group))
- MALL (mal, T cell differentiation protein like)
- MARCO (macrophage receptor with collagenous structure)
- MBP (myelin basic protein)
- MSC (musculin)
- MUSK (muscle associated receptor tyrosine kinase)
- NAV1 (neuron navigator 1)
- NFE2L2 (NFE2 like bZIP transcription factor 2)
- NMB (neuromedin B)
- NMS (neuromedin S)
- NODAL (nodal growth differentiation factor)
- NOS1 (nitric oxide synthase 1)
- NOS3 (nitric oxide synthase 3)
- NPS (neuropeptide S)
- NTS (neurotensin)
- PAH (phenylalanine hydroxylase)
- PIGA (phosphatidylinositol glycan anchor biosynthesis class A)
- POLE (DNA polymerase epsilon, catalytic subunit)
- POLI (DNA polymerase iota)
- POMC (proopiomelanocortin)
- PRKN (parkin RBR E3 ubiquitin protein ligase)
- RBFA (ribosome binding factor A)
- RHO (rhodopsin)
- RHOA (ras homolog family member A)
- ROBO4 (roundabout guidance receptor 4)
- RPE (ribulose-5-phosphate-3-epimerase)
- SCD (stearoyl-CoA desaturase)
- SCN9A (sodium voltage-gated channel alpha subunit 9)
- SCNN1B (sodium channel epithelial 1 subunit beta)
- SCNN1G (sodium channel epithelial 1 subunit gamma)
- SHBG (sex hormone binding globulin)
- SHF (Src homology 2 domain containing F)
- SLC6A2 (solute carrier family 6 member 2)
- SLIT2 (slit guidance ligand 2)
- SMAD7 (SMAD family member 7)
- SMS (spermine synthase)
- SRC (SRC proto-oncogene, non-receptor tyrosine kinase)
- STRADA (STE20 related adaptor alpha)
- STS (steroid sulfatase)
- STX2 (syntaxin 2)
- TANK (TRAF family member associated NFKB activator)
- TF (transferrin)
- TG (thyroglobulin)
- THY1 (Thy-1 cell surface antigen)
- TLR9 (toll like receptor 9)
- TNF (tumor necrosis factor)
- TPR (translocated promoter region, nuclear basket protein)
- TRPC5 (transient receptor potential cation channel subfamily C member 5)
- TRPV1 (transient receptor potential cation channel subfamily V member 1)
- TRPV4 (transient receptor potential cation channel subfamily V member 4)
- UBC (ubiquitin C)
- UCN2 (urocortin 2)
